Transcription factor: TET3 (tet methylcytosine dioxygenase 3)
Species: Homo sapiens
Database: ChEA3 tissue library, all tissues
Content: genes co-expressed with the factor in samples of this tissue

Co-expressed genes (300):
BMP15, PADI6, ASTL, TUBB8B, MTMR3, PROSER1, NLRP5, ZP3, KDM1B, ZP2, ZAR1L, TUBB8, EP300, TCF20, C11orf40, KLF13, ZP4, BAZ2A, SETD1B, SRCAP, TRAPPC10, NLRP13, NLRP4, SRRM2, KDM2A,
ZP1, TENT4A, PPRC1, ATXN2L, TUBB8P7, TLE6, KDM6B, TRIP12, GDF9, KMT2D, ATXN1L, TUBB8P10, DNMT1, CREBBP, NLRP9, FBRS, PABPN1L, PLAGL2, MCL1, KMT2B, WNK1, SIN3A, CRYBG1, MYO9B, CMTR1,
TPRXL, HCFC1, POM121, AMBRA1, SEC16A, NBEAL2, HIPK1, PBX2, ARID1A, TRRAP, ZAR1, SP1, GEMIN5, SF1, GRK2, EP400, CCDC88C, ZNF592, MED13L, PRRC2A, DDX17, ELF4, REXO1, MED13, HTT,
PREX1, DOCK2, NUP153, PRMT2IP, MICAL2, NLRP11, RELT, FP325331.1, SMCR8, KSR1, POLR2A, RBM33, ADAR, CCDC6, SUPT20HL2, UPF1, RNF169, CCNB3, GAB2, BRD2, EHBP1L1, BACH1, AFF1, HECTD4, KDM5C,
IQSEC1, NUMA1, KDM3B, TUBB7P, RAPGEF1, SLC6A6, PHRF1, IPO8, HNRNPUL1, WDR26, TUBB8P4, ACIN1, UBR4, PTK2B, TMEM131L, USP35, ARAP1, DOT1L, RCOR1, RP11-723O4.6, MARK2, MGRN1, TUBBP5, FIGLA, PPP1R9B,
TCL1A, MKNK2, ACTL8, SMG7, NRADDP, DIDO1, ZNF217, SREBF2, SLC12A6, LRCH1, SSH2, CHD3, NUP210, UBTF, ZNF840P, PRRC2B, KPNA7, CNOT1, LDB1, CICP14, HIVEP1, MARF1, BRD1, ATXN7L3, NSD1,
IL17RA, CYTH1, FMNL1, PRR12, AGO2, KHNYN, KDM3A, TYK2, DOCK8, HUWE1, SP3, TACC3, KDM7A, STAG3, MKRN6P, GPR39, POM121C, KMT2C, AP5B1, MCM3AP, LCP1, PCNX3, IGF2R, ACCSL, SMG1,
NOD2, RBM38, RASSF2, WASH5P, RAI1, CDK12, LENG8, MAML1, SLC38A8, ADCY7, CIC, PPP6R1, TLE3, NSD2, GATAD2A, SUPT6H, CNOT3, ZNF710, USP32, GSE1, ZCCHC2, ITGAM, FAM53B, NIN, ARHGEF2,
GTPBP1, CBL, MPEG1, RAB35, PACS1, MSL2, PICALM, TIAM1, MYO1G, PLCB2, KDM4B, EIF4E1B, USP7, CPSF7, DNM2, RXRA, DIAPH1, CCDC88B, PRPF8, ZMIZ1, ANKRD33B, LYN, TLN1, GNA13, ZNF316,
GBF1, ARHGAP30, THEMIS2, RNF38, PHF12, ACTR2, MED25, ILF3, UBR5, NUFIP2, FOSL2, TRAF3, SH3BP1, PHF21A, PIK3CD, ULK1, STK40, PRKCD, RERE, ASXL1, PCDHB3, SNRNP200, STX11, UBN1, WDR81,
FGR, MXD1, PRDM2, BLTP2, KAT6A, PELI1, NCKAP1L, TRIM25, DCAF15, WDR82, CSK, ZNF609, GMIP, PPTC7, REC114, GATAD2B, TAF5L, NOP9, USP24, MEF2D, SERTAD2, IRF4, BAZ1A, DLST, HERC1,
WDTC1, DENND4B, RNF40, RP11-488L18.4, GRK6, CSF2RB, ZZEF1, RARA, PTPRJ, PHF2, ZNF646, B3GNT2, ATP11B, NCOA3, DGKD, RP11-958N24.1, SMAP2, XPO6, SPTA1, AOAH, NCOR2, CSNK1G2, PKD1P1, CRAMP1, NLRP2
